GO term: cAMP-dependent protein kinase regulator activity
Species: Caenorhabditis elegans
Database: Gene Ontology annotations
Description: Modulation of the activity of the enzyme cAMP-dependent protein kinase.
Identifier: GO:0008603
Synonyms: 3',5' cAMP-dependent protein kinase regulator activity; 3',5'-cAMP-dependent protein kinase regulator activity; adenosine 3',5'-cyclophosphate-dependent protein kinase regulator activity; cyclic AMP-dependent protein kinase regulator activity
Parent terms: is a protein kinase regulator activity
Child terms with annotated genes: cAMP-dependent protein kinase inhibitor activity (2)
Aspect: molecular function
Evidence codes: IEA electronic annotation; ISS sequence or structural similarity

Genes annotated directly (1):
- kin-2 (cAMP-dependent protein kinase regulatory subunit): enables, IEA; ISS PMID:15489510

Further genes annotated to more specific terms (1):
K09E9.4
